Organism: Caenorhabditis elegans
Source: Alliance of Genome Resources disease annotations
Evidence codes: IEA electronic annotation

Associated genes (1):
- dnsn-1 (Downstream Neighbor of SoN homolog): implicated via orthology, IEA based on DONSON (Hsa)

Disease: microcephaly-micromelia syndrome
A syndrome that is characterized by intrauterine growth retardation (IUGR), marked microcephaly, craniosynostosis, and severe malformation of the limbs, especially the arms and that has material basis in homozygous mutation in the DONSON gene on chromosome 21q22. Biallelic mutation in the DONSON gene can also cause microcephaly, short stature, and limb abnormalities, a less severe disorder.
Identifier: DOID:0081432
Parent terms: is a microcephaly; is a syndrome; is a osteochondrodysplasia
